# Dilatation of the ventricular cavity

Organism: Homo sapiens
Source: DisGeNET, all sources
Class: Anatomical Abnormality

Score 0.1 to 0.3 (6):
- MYH7 (myosin heavy chain 7)
- NPPA (natriuretic peptide A)
- PKP2 (plakophilin 2)
- RYR2 (ryanodine receptor 2)
- GMPPB (GDP-mannose pyrophosphorylase B)
- NDE1 (nudE neurodevelopment protein 1)

UMLS: C4476545
